# HP_ABNORMAL_CIRCULATING_SULFUR_CONTAINING_AMINO_ACID_CONCENTRATION

Organism: Homo sapiens
Source: MSigDB 2026.2.Hs, Human Phenotype Ontology

Abnormal circulating sulfur-containing amino acid concentration. Any deviation from the normal concentration of sulfur-containing amino acid in the blood circulation. []

Members (28):
LMBRD1, MCEE, CBLIF, TFAM, ADK, AASS, SLC25A13, CBS, ABCD4, SLC19A1, MMACHC, AHCY, TCN2, MTR, THAP11, FAH, MMADHC, PRDX1, MTHFR, NFE2L2, GPHN, SKIC3, CD320, MAT1A, MTHFD1,
HCFC1, GNMT, MTRR

Exact source: HP:0004339
